Kinase: ULK3 (unc-51 like kinase 3)
Organism: Homo sapiens
Source: KEA3, prePPI library
Content: binding partners predicted by PrePPI

Interacting proteins (257):
AAK1 ABL1 ACTN1 ACTN4 ACVR1C AGAP1 AIP AKT1 APP BAG3 BCAN BMP2K BMX BRD4 BRSK2 CAMK1 CAMK1D CAMK2A CAMK2B CAMK2G CAMKK1 CAMKK2 CAND1 CASK CCNB1
CCND1 CCND3 CCNE1 CCNT1 CDC37 CDK1 CDK10 CDK11A CDK11B CDK16 CDK19 CDK2 CDK4 CDK5 CDK5R1 CDK6 CDK8 CDK9 CHEK1 CHEK2 CHUK CIT CLK2 CSK CSNK1D
CSNK1E CSNK2A1 CSNK2A2 CSNK2A3 CTNNB1 CUL3 DAPK2 DAPK3 DCLK1 DGKZ DMPK DYRK1B DYRK2 EGFR EIF2AK1 EP300 EPHB2 ERBB2 ERBB3 ERN1 ERN2 ESR1 ESR2 FES FKBP5
FYN GAPVD1 GNAI2 GNB1 GRB2 GRK2 GRK4 GRK5 GSK3A GSK3B HDAC1 HDAC6 HGS HIRA HSPA4 HSPA5 HSPA8 IKBKB IKBKE ILK IRAK1 ITK JAK2 JAK3 KSR1
LATS2 LCK LIG4 LIMK1 MADD MAP2K1 MAP2K2 MAP2K5 MAP2K7 MAP3K1 MAP3K10 MAP3K11 MAP3K14 MAP3K15 MAP3K3 MAP3K4 MAP3K5 MAP3K6 MAP4K1 MAP4K2 MAPK1 MAPK12 MAPK3 MAPK6 MAPK7
MAPK9 MAPKAPK2 MAPKAPK3 MAPKAPK5 MARK2 MAST4 MATK MINK1 MKNK2 MMS19 MRPS15 MYLK MYLK2 MYLK3 MYLK4 NEK11 NEK2 NEK3 NEK4 NEK5 NEK6 NEK8 NEK9 NRBP2 NTRK1
NXF1 OBSCN PAK1 PAK2 PAK4 PAK6 PAN2 PASK PBK PDGFRB PDPK1 PFAS PHKG2 PIK3R1 PIM1 PKN1 PLK1 PLK3 PLS3 PPP1CA PPP2R1A PRKAA1 PRKAA2 PRKAB1 PRKAB2
PRKACA PRKACB PRKACG PRKAG1 PRKAG2 PRKAR1A PRKAR1B PRKAR2A PRKAR2B PRKCA PRKCB PRKCD PRKCE PRKCI PRKCQ PRKCZ PRKX PRP4K PSKH1 PTK2 PTK2B PTK6 PTPN2 PTPN23 RAF1
RET RIPK3 RPS6KA1 RPS6KA4 RPS6KA5 RPS6KB1 RPS6KB2 RPS6KL1 SIN3A SMG5 SOD2 SPEG SPTBN1 SQSTM1 SRC SRPK3 STAT1 STAT3 STK11 STK16 STK25 STK3 STK32B STK38 STK4
STK40 STRN4 STUB1 STX1B STX3 TAOK1 TAOK2 TBCK TEC TESK1 TNK2 TNNI3K TRIB3 TRIM28 TSSK3 TUBGCP6 TYK2 ULK1 ULK2 ULK3 VARS1 VCP VPS4A VRK2 WDR82
WEE2 WNK4 YWHAB YWHAE YWHAG YWHAQ ZAP70
